telencephalon mantle layer (part 2 of 2)
Mus musculus, Alliance of Genome Resources curated wild-type expression

Identifier: EMAPA:16911
Parent terms: part of telencephalon
Aspect: anatomical structure

Genes expressed here, continued:
- Mindy3 (MINDY lysine 48 deubiquitinase 3): (TS23, RNA in situ) PMID:21267068
- Mir124-2hg: (TS19, RNA in situ) PMID:20436479
- Mir145a: (TS23, RNA in situ) PMID:21267068
- Mir206: (TS23, RNA in situ) PMID:21267068
- Mir207: (TS23, RNA in situ) PMID:21267068
- Mir210 (microRNA 210): (TS23, RNA in situ) PMID:21267068
- Mir291a: (TS23, RNA in situ) PMID:21267068
- Mir296: (TS23, RNA in situ) PMID:21267068
- Mir297-1: (TS23, RNA in situ) PMID:21267068
- Mir297a-2: (TS23, RNA in situ) PMID:21267068
- Mir297a-3: (TS23, RNA in situ) PMID:21267068
- Mir297a-4: (TS23, RNA in situ) PMID:21267068
- Mir448: (TS23, RNA in situ) PMID:21267068
- Mir449a: (TS23, RNA in situ) PMID:21267068
- Mir449c: (TS23, RNA in situ) PMID:21267068
- Mir466g: (TS23, RNA in situ) PMID:21267068
- Mir467c: (TS23, RNA in situ) PMID:21267068
- Mir574: (TS23, RNA in situ) PMID:21267068
- Mir654: (TS23, RNA in situ) PMID:21267068
- Mir665: (TS23, RNA in situ) PMID:21267068
- Mir669a-1: (TS23, RNA in situ) PMID:21267068
- Mir669a-10: (TS23, RNA in situ) PMID:21267068
- Mir669a-11: (TS23, RNA in situ) PMID:21267068
- Mir669a-12: (TS23, RNA in situ) PMID:21267068
- Mir669a-2: (TS23, RNA in situ) PMID:21267068
- Mir669a-3: (TS23, RNA in situ) PMID:21267068
- Mir669a-4: (TS23, RNA in situ) PMID:21267068
- Mir669a-5: (TS23, RNA in situ) PMID:21267068
- Mir669a-6: (TS23, RNA in situ) PMID:21267068
- Mir669a-7: (TS23, RNA in situ) PMID:21267068
- Mir669a-8: (TS23, RNA in situ) PMID:21267068
- Mir669a-9: (TS23, RNA in situ) PMID:21267068
- Mir674 (microRNA 674): (TS23, RNA in situ) PMID:21267068
- Mir678: (TS23, RNA in situ) PMID:21267068
- Mir802: (TS23, RNA in situ) PMID:21267068
- Mir9-2hg: (TS19, RNA in situ) PMID:20436479
- Mllt3: (TS21, knock-in reporter) PMID:19000783; (TS21, RNA in situ) PMID:19000783
- Mmd2: (TS23, RNA in situ) PMID:21267068
- Mn1: (TS23, RNA in situ) PMID:21267068
- Mpped1: (TS23, RNA in situ) PMID:21267068
- Mrgprd: (TS23, RNA in situ) PMID:21267068
- Msx1: (TS19, RNA in situ) PMID:20436479
- Msx2: (TS19, RNA in situ) PMID:20436479
- Mtmr7: (TS23, RNA in situ) PMID:21267068
- Mtus2: (TS23, RNA in situ) PMID:21267068
- Muc1: (TS23, RNA in situ) PMID:21267068
- Mycn (Mycn proto-oncogene, bHLH transcription factor): (TS24, RNA in situ) PMID:2031852
- Myh10: (TS22, RNA in situ) PMID:21122108
- Myo10: (TS23, RNA in situ) PMID:21267068
- Nap1l1: (TS19, RNA in situ) PMID:20436479
- Nap1l5: (TS19, RNA in situ) PMID:20436479
- Nav1: (TS23, RNA in situ) PMID:21267068
- Ncan: (TS19, RNA in situ) PMID:20436479
- Ncdn: (TS20, knock-in reporter) PMID:14559245
- Ncoa1: (TS19, RNA in situ) PMID:20436479
- Ncoa2: (TS21, immunohistochemistry) PMID:11675124
- Ndrg4: (TS23, RNA in situ) PMID:21267068
- Ndst4: (TS23, RNA in situ) PMID:21267068
- Necab2: (TS23, RNA in situ) PMID:21267068
- Nectin3: (TS19, RNA in situ) PMID:20436479
- Nefl: (TS23, RNA in situ) PMID:21267068; (TS19, RNA in situ) PMID:20436479
- Nefm: (TS23, RNA in situ) PMID:21267068
- Nell2: (TS23, RNA in situ) PMID:21267068
- Neo1: (TS23, RNA in situ) PMID:21267068
- Neurod1: (TS23, RNA in situ) PMID:21267068
- Neurod2: (TS23, RNA in situ) PMID:21267068
- Neurod6: (TS23, RNA in situ) PMID:21267068
- Neurog1: (TS19, RNA in situ) PMID:20436479
- Nexmif: (TS19, RNA in situ) PMID:20436479
- Nfil3: (TS23, RNA in situ) PMID:21267068
- Nhlh2: (TS19, RNA in situ) PMID:20436479; (TS23, RNA in situ) PMID:21267068
- Nkx2-1: (TS20, immunohistochemistry) PMID:29161354; (TS19, RNA in situ) PMID:20436479; 1 more
- Nkx2-2: (TS19, RNA in situ) PMID:20436479
- Nkx2-3: (TS22, RNA in situ) PMID:21122108
- Nkx2-5: (TS23, RNA in situ) PMID:21267068
- Nkx6-1: (TS19, RNA in situ) PMID:20436479
- Nkx6-2 (NK6 homeobox 2): (TS19, RNA in situ) PMID:20436479
- Nme1: (TS22, immunohistochemistry) PMID:17033939
- Nmnat2: (TS23, RNA in situ) PMID:21267068
- Nol3: (TS19, RNA in situ) PMID:20436479
- Nos1: (TS23, RNA in situ) PMID:21267068; (TS19, RNA in situ) PMID:20436479
- Nova1: (TS19, RNA in situ) PMID:20436479
- Nova2: (TS23, RNA in situ) PMID:21267068
- Npas1: (TS23, RNA in situ) PMID:21267068
- Npas3 (neuronal PAS domain protein 3): (TS23, RNA in situ) PMID:21267068
- Npdc1: (TS23, RNA in situ) PMID:21267068
- Nptx1 (neuronal pentraxin 1): (TS23, RNA in situ) PMID:21267068
- Nr1d1: (TS19, RNA in situ) PMID:20436479
- Nr2f2: (TS23, RNA in situ) PMID:21267068
- Nrg1: (TS19, RNA in situ) PMID:20436479
- Nrip2: (TS19, RNA in situ) PMID:20436479
- Nrip3: (TS23, RNA in situ) PMID:21267068
- Nrn1 (neuritin 1): (TS23, RNA in situ) PMID:21267068
- Nrp2: (TS21, RNA in situ) PMID:17259176; (TS21, immunohistochemistry) PMID:17259176; 3 more
- Nrsn1: (TS23, RNA in situ) PMID:21267068
- Nrxn3: (TS23, RNA in situ) PMID:21267068
- Ntm: (TS23, RNA in situ) PMID:21267068
- Ntn1: (TS22, RNA in situ) PMID:9362464; (TS23, RNA in situ) PMID:21267068
- Ntng2: (TS19, RNA in situ) PMID:20436479; (TS23, RNA in situ) PMID:21267068
- Ntrk1: (TS19, RNA in situ) PMID:20436479
- Ntrk3: (TS19, RNA in situ) PMID:20436479
- Nts: (TS23, RNA in situ) PMID:21267068
- Nuak1: (TS23, RNA in situ) PMID:21267068
- Nwd2: (TS23, RNA in situ) PMID:21267068
- Nxph1: (TS23, RNA in situ) PMID:21267068
- Olfm1: (TS23, RNA in situ) PMID:21267068
- Olig1: (TS23, RNA in situ) PMID:21267068
- Olig3 (oligodendrocyte transcription factor 3): (TS23, RNA in situ) PMID:21267068
- Onecut1: (TS17, RNA in situ) PMID:9441665; (TS23, RNA in situ) PMID:21267068
- Onecut2: (TS23, RNA in situ) PMID:21267068
- Opcml: (TS23, RNA in situ) PMID:21267068
- Oprl1 (opioid receptor-like 1): (TS19, RNA in situ) PMID:20436479; (TS23, RNA in situ) PMID:21267068
- Osbpl10 (oxysterol binding protein-like 10): (TS23, RNA in situ) PMID:21267068
- Osgin1: (TS23, RNA in situ) PMID:21267068
- Otp: (TS19, RNA in situ) PMID:20436479
- Otx2: (TS19, RNA in situ) PMID:20436479; (TS23, RNA in situ) PMID:21267068
- Oxct2a: (TS23, RNA in situ) PMID:21267068
- Pak3: (TS19, RNA in situ) PMID:20436479
- Pam: (TS23, RNA in situ) PMID:21267068
- Pappa2: (TS23, RNA in situ) PMID:21267068
- Paral1: (TS23, RNA in situ) PMID:21267068
- Parm1: (TS23, RNA in situ) PMID:21267068; (TS19, RNA in situ) PMID:20436479
- Pax3: (TS23, RNA in situ) PMID:21267068
- Pax6: (TS23, RNA in situ) PMID:21267068; (TS19, RNA in situ) PMID:27887593
- Pbx1: (TS19, RNA in situ) PMID:20436479
- Pbx3: (TS23, RNA in situ) PMID:21267068
- Pcdh10: (TS23, RNA in situ) PMID:21267068
- Pcdh11x: (TS23, RNA in situ) PMID:21267068
- Pcdh20: (TS23, RNA in situ) PMID:21267068
- Pcdh7: (TS23, RNA in situ) PMID:21267068
- Pcdhb9 (protocadherin beta 9): (TS23, RNA in situ) PMID:21267068
- Pcna: (TS23, RNA in situ) PMID:21267068
- Pcp4: (TS23, RNA in situ) PMID:21267068
- Pde3a: (TS23, RNA in situ) PMID:21267068
- Pdgfa: (TS19, immunohistochemistry) PMID:1324805
- Pea15b-ps: (TS23, RNA in situ) PMID:21267068
- Per1: (TS19, RNA in situ) PMID:20436479
- Pfkp: (TS23, RNA in situ) PMID:21267068
- Phf24: (TS23, RNA in situ) PMID:21267068
- Phlda1: (TS23, RNA in situ) PMID:21267068
- Phyhip: (TS23, RNA in situ) PMID:21267068
- Pitx2: (TS19, RNA in situ) PMID:20436479
- Pla2g5: (TS23, RNA in situ) PMID:21267068
- Plagl1: (TS19, RNA in situ) PMID:20436479
- Plb1: (TS23, RNA in situ) PMID:21267068
- Plcl1: (TS23, RNA in situ) PMID:21267068
- Plcxd2: (TS23, RNA in situ) PMID:21267068
- Plk2: (TS23, RNA in situ) PMID:21267068
- Plppr2: (TS23, RNA in situ) PMID:21267068
- Plxdc2: (TS23, RNA in situ) PMID:21267068
- Plxna3 (plexin A3): (TS19, RNA in situ) PMID:20436479
- Pmfbp1: (TS23, RNA in situ) PMID:21267068
- Podn: (TS23, RNA in situ) PMID:21267068
- Pomc: (TS19, RNA in situ) PMID:20436479
- Pomt1: (TS20, RNA in situ) PMID:17456771; (TS21, RNA in situ) PMID:17456771
- Porcn: (TS23, RNA in situ) PMID:21267068
- Pou2f2: (TS19, RNA in situ) PMID:20436479
- Pou3f3: (TS23, RNA in situ) PMID:21267068
- Pou6f2: (TS23, RNA in situ) PMID:21267068; (TS22, RNA in situ) PMID:21122108
- Ppargc1a: (TS23, RNA in situ) PMID:21267068
- Ppip5k2: (TS23, RNA in situ) PMID:21267068
- Ppm1j: (TS23, RNA in situ) PMID:21267068
- Ppp1r16b: (TS23, RNA in situ) PMID:21267068
- Ppp1r1a: (TS23, RNA in situ) PMID:21267068
- Ppp4r4: (TS23, RNA in situ) PMID:21267068
- Prdm12: (TS23, RNA in situ) PMID:21267068
- Prex1: (TS23, RNA in situ) PMID:21267068
- Prkar1b: (TS23, RNA in situ) PMID:21267068
- Prkce: (TS23, RNA in situ) PMID:21267068
- Prkx: (TS21, RNA in situ) PMID:10729225
- Prlr (prolactin receptor): (TS23, RNA in situ) PMID:21267068
- Prox1: (TS23, RNA in situ) PMID:21267068; (TS19, RNA in situ) PMID:20436479
- Prss28 (serine protease 28): (TS23, RNA in situ) PMID:21267068
- Prss33: (TS23, RNA in situ) PMID:21267068
- Prss43: (TS23, RNA in situ) PMID:21267068
- Psd4: (TS23, RNA in situ) PMID:21267068
- Psmd1: (TS23, RNA in situ) PMID:21267068
- Ptchd4 (patched domain containing 4): (TS23, RNA in situ) PMID:21267068
- Ptgfrn: (TS23, RNA in situ) PMID:21267068
- Ptpru: (TS19, RNA in situ) PMID:20436479
- Pxk: (TS23, RNA in situ) PMID:21267068
- Qki (quaking, KH domain containing RNA binding): (TS23, RNA in situ) PMID:21267068
- Rab27b: (TS23, RNA in situ) PMID:21267068
- Ranbp2 (RAN binding protein 2): (TS23, RNA in situ) PMID:21267068
- Rapgef3: (TS23, RNA in situ) PMID:21267068
- Rarb: (TS23, RNA in situ) PMID:21267068
- Rasal1 (RAS protein activator like 1 (GAP1 like)): (TS23, RNA in situ) PMID:21267068
- Rasal2: (TS23, RNA in situ) PMID:21267068
- Rasgef1a: (TS23, RNA in situ) PMID:21267068
- Rasgrf1: (TS19, RNA in situ) PMID:20436479
- Rasgrp1: (TS23, RNA in situ) PMID:21267068
- Rax: (TS19, RNA in situ) PMID:20436479
- Rbfox1: (TS22, RNA in situ) PMID:21122108; (TS23, RNA in situ) PMID:21267068
- Rbpms2: (TS19, RNA in situ) PMID:20436479
- Rcor1: (TS22, RNA in situ) PMID:21122108; (TS21, RNA in situ) PMID:21122108
- Rcor2: (TS23, RNA in situ) PMID:21267068
- Rdh11: (TS19, RNA in situ) PMID:20436479
- Rftn1: (TS23, RNA in situ) PMID:21267068
- Rgma (repulsive guidance molecule family member A): (TS23, RNA in situ) PMID:21267068
- Rgmb: (TS22, RNA in situ) PMID:15053976
- Rgs4: (TS23, RNA in situ) PMID:21267068
- Rhbdl1: (TS23, RNA in situ) PMID:21267068
- Ripor2: (TS23, RNA in situ) PMID:21267068
- Rit2: (TS23, RNA in situ) PMID:21267068
- Rlbp1: (TS23, RNA in situ) PMID:21267068
- Rmst: (TS19, RNA in situ) PMID:20436479
- Rnf152: (TS19, RNA in situ) PMID:20436479
- Rnf227: (TS23, RNA in situ) PMID:21267068
- Rnpc3: (TS23, RNA in situ) PMID:21267068
- Robo1: (TS22, RNA in situ) PMID:30177526; (TS23, RNA in situ) PMID:21267068; 1 more
- Robo2: (TS22, RNA in situ) PMID:30177526
- Robo3: (TS19, RNA in situ) PMID:20436479
- Rora: (TS19, RNA in situ) PMID:20436479
- Rorb: (TS19, RNA in situ) PMID:20436479
- Rpl35a: (TS23, RNA in situ) PMID:21267068
- Rprm: (TS23, RNA in situ) PMID:21267068
- Rps6kl1: (TS23, RNA in situ) PMID:21267068
- Rreb1: (TS23, RNA in situ) PMID:21267068
- Rrm2 (ribonucleotide reductase M2): (TS23, RNA in situ) PMID:21267068
- Rufy3 (RUN and FYVE domain containing 3): (TS19, RNA in situ) PMID:20436479
- Runx1t1: (TS21, RNA in situ) PMID:19618476; (TS17, RNA in situ) PMID:19618476; 1 more
- Rxrg: (TS23, RNA in situ) PMID:21267068
- Ryr3: (TS23, RNA in situ) PMID:10788707
- S100a10: (TS23, RNA in situ) PMID:21267068
- Sall3: (TS23, RNA in situ) PMID:21267068
- Samd7 (sterile alpha motif domain containing 7): (TS23, RNA in situ) PMID:21267068
- Scg2: (TS23, RNA in situ) PMID:21267068
- Scgn: (TS23, RNA in situ) PMID:21267068
- Scn3b: (TS23, RNA in situ) PMID:21267068
- Scrn1: (TS23, RNA in situ) PMID:21267068
- Scrt2: (TS23, RNA in situ) PMID:21267068
- Sdk2: (TS23, RNA in situ) PMID:21267068
- Sema3e: (TS23, RNA in situ) PMID:21267068
- Sema3f: (TS19, RNA in situ) PMID:18434520; (TS23, RNA in situ) PMID:21267068
- Sema4f: (TS19, RNA in situ) PMID:20436479
- Sema5a (sema domain, seven thrombospondin repeats (type 1 and type 1-like), transmembrane domain (TM) and short cytoplasmic domain, (semaphorin) 5A): (TS19, RNA in situ) PMID:20436479
- Sema6a: (TS19, RNA in situ) PMID:20436479
- Sema6d: (TS23, RNA in situ) PMID:21267068; (TS19, RNA in situ) PMID:20436479
- Serpine2: (TS23, RNA in situ) PMID:21267068
- Sez6: (TS19, RNA in situ) PMID:20436479
- Sez6l2: (TS23, RNA in situ) PMID:21267068
- Sfrp2: (TS19, RNA in situ) PMID:20436479
- Sh3bp2: (TS23, RNA in situ) PMID:21267068
- Sh3rf2: (TS23, RNA in situ) PMID:21267068
- Shb: (TS23, RNA in situ) PMID:21267068
- Shcbp1: (TS19, RNA in situ) PMID:20436479
- Shh: (TS23, RNA in situ) PMID:21267068
- Shisa6: (TS23, RNA in situ) PMID:21267068
- Shisa7: (TS23, RNA in situ) PMID:21267068
- Shisal1 (shisa like 1): (TS23, RNA in situ) PMID:21267068
- Shtn1: (TS23, RNA in situ) PMID:21267068
- Sim1: (TS19, RNA in situ) PMID:20436479
- Sipa1l1: (TS19, RNA in situ) PMID:20436479
- Sipa1l2: (TS23, RNA in situ) PMID:21267068
- Sirpa: (TS23, RNA in situ) PMID:21267068
- Six3 (sine oculis-related homeobox 3): (TS20, RNA in situ) PMID:11050125; (TS23, RNA in situ) PMID:21267068
- Six3os1: (TS23, RNA in situ) PMID:21267068
- Ska3: (TS23, RNA in situ) PMID:21267068
- Slc10a4: (TS23, RNA in situ) PMID:21267068
- Slc12a5: (TS23, RNA in situ) PMID:21267068
- Slc13a2: (TS23, RNA in situ) PMID:21267068
- Slc14a2: (TS23, RNA in situ) PMID:21267068
- Slc16a14: (TS23, RNA in situ) PMID:21267068
- Slc17a6: (TS19, RNA in situ) PMID:20436479; (TS23, RNA in situ) PMID:21267068
- Slc22a8: (TS23, RNA in situ) PMID:21267068
- Slc24a3 (solute carrier family 24 (sodium/potassium/calcium exchanger), member 3): (TS23, RNA in situ) PMID:21267068
- Slc2a13 (solute carrier family 2 (facilitated glucose transporter), member 13): (TS23, RNA in situ) PMID:21267068
- Slc30a3: (TS23, RNA in situ) PMID:21267068
- Slc35e4 (solute carrier family 35, member E4): (TS23, RNA in situ) PMID:21267068
- Slc35f1: (TS23, RNA in situ) PMID:21267068
- Slc35f2: (TS23, RNA in situ) PMID:21267068
- Slc35g2: (TS23, RNA in situ) PMID:21267068
- Slc38a1: (TS23, RNA in situ) PMID:21267068
- Slc3a2: (TS23, RNA in situ) PMID:21267068
- Slc44a5: (TS23, RNA in situ) PMID:21267068
- Slc4a3: (TS23, RNA in situ) PMID:21267068
- Slc6a15: (TS23, RNA in situ) PMID:21267068
- Slc6a6: (TS23, RNA in situ) PMID:21267068
- Slc7a1: (TS23, RNA in situ) PMID:21267068
- Slc7a4: (TS23, RNA in situ) PMID:21267068
- Slc8a1: (TS23, RNA in situ) PMID:21267068
- Slit2: (TS19, RNA in situ) PMID:20436479
- Slitrk1: (TS23, RNA in situ) PMID:21267068
- Snap91: (TS23, RNA in situ) PMID:21267068
- Snhg11: (TS23, RNA in situ) PMID:21267068; (TS19, RNA in situ) PMID:20436479
- Snurf: (TS23, RNA in situ) PMID:21267068
- Sorbs2: (TS23, RNA in situ) PMID:21267068
- Sorcs1: (TS23, RNA in situ) PMID:21267068
- Sox11: (TS19, RNA in situ) PMID:20436479
- Sox14: (TS19, RNA in situ) PMID:20436479
- Sox2 (SRY (sex determining region Y)-box 2): (TS23, RNA in situ) PMID:21267068
- Sox4: (TS19, RNA in situ) PMID:20436479
- Spata13: (TS19, RNA in situ) PMID:20436479
- Spats2l: (TS23, RNA in situ) PMID:21267068
- Spc25: (TS19, RNA in situ) PMID:20436479
- Sphkap: (TS23, RNA in situ) PMID:21267068
- Spock1: (TS23, RNA in situ) PMID:21267068
- Spred3: (TS23, RNA in situ) PMID:21267068
- Spry2: (TS19, RNA in situ) PMID:20436479
- Srf: (TS19, RNA in situ) PMID:20436479
- Ssbp2: (TS23, RNA in situ) PMID:21267068; (TS19, RNA in situ) PMID:20436479
- St6galnac5 (ST6 (alpha-N-acetyl-neuraminyl-2,3-beta-galactosyl-1,3)-N-acetylgalactosaminide alpha-2,6-sialyltransferase 5): (TS23, RNA in situ) PMID:21267068
- Stat3: (TS17, immunohistochemistry) PMID:15366002; (TS20, immunohistochemistry) PMID:15366002
- Stat5b: (TS23, RNA in situ) PMID:21267068
- Stau2: (TS23, RNA in situ) PMID:21267068
- Stmn3: (TS23, RNA in situ) PMID:21267068
- Stxbp1: (TS20, RNA in situ) PMID:9817915
- Stxbp2: (TS23, RNA in situ) PMID:21267068
- Stxbp6: (TS23, RNA in situ) PMID:21267068
- Suclg2 (succinate-Coenzyme A ligase, GDP-forming, beta subunit): (TS23, RNA in situ) PMID:21267068
- Sv2b: (TS23, RNA in situ) PMID:21267068
- Sybu: (TS23, RNA in situ) PMID:21267068
- Syn2: (TS23, RNA in situ) PMID:21267068
- Syngr3: (TS23, RNA in situ) PMID:21267068
- Synpr: (TS23, RNA in situ) PMID:21267068
- Syt1: (TS23, RNA in situ) PMID:21267068
- Syt13: (TS23, RNA in situ) PMID:21267068
- Tbc1d8: (TS23, RNA in situ) PMID:21267068
- Tbr1: (TS22, RNA in situ) PMID:10342446; (TS20, RNA in situ) PMID:7619531; 1 more
- Tbx19: (TS19, RNA in situ) PMID:20436479
- Tbx2: (TS19, RNA in situ) PMID:20436479
- Tcerg1l: (TS23, RNA in situ) PMID:21267068
- Tcf19: (TS19, RNA in situ) PMID:20436479
- Tcf7l2: (TS23, RNA in situ) PMID:21267068
- Tenm2: (TS19, RNA in situ) PMID:20436479
- Tex19.1: (TS23, RNA in situ) PMID:21267068
- Tfap2d: (TS23, RNA in situ) PMID:21267068
- Tfap4: (TS22, RNA in situ) PMID:21122108
- Tgfa: (TS23, RNA in situ) PMID:21267068
- Tgfbr1: (TS19, RNA in situ) PMID:20436479
- Th: (TS23, RNA in situ) PMID:21267068
- Thbs1: (TS19, RNA in situ) PMID:20436479
- Thrsp: (TS19, RNA in situ) PMID:20436479
- Thsd4: (TS19, RNA in situ) PMID:20436479
- Thsd7a: (TS23, RNA in situ) PMID:21267068
- Thy1: (TS23, RNA in situ) PMID:21267068
- Tlcd3b: (TS23, RNA in situ) PMID:21267068
- Tle1: (TS23, RNA in situ) PMID:21267068
- Tle4: (TS21, RNA in situ) PMID:22735158; (TS23, RNA in situ) PMID:21267068
- Tmcc3: (TS19, RNA in situ) PMID:20436479
- Tmem145: (TS23, RNA in situ) PMID:21267068
- Tmem151a: (TS19, RNA in situ) PMID:20436479
- Tmem179: (TS23, RNA in situ) PMID:21267068
- Tmem35a: (TS23, RNA in situ) PMID:21267068
- Tmem70: (TS23, RNA in situ) PMID:21267068
- Tnr: (TS23, RNA in situ) PMID:21267068
- Tox3: (TS23, RNA in situ) PMID:21267068
- Tprn: (TS23, RNA in situ) PMID:21267068
- Trank1: (TS23, RNA in situ) PMID:21267068
- Trim9: (TS23, RNA in situ) PMID:21267068
- Trio: (TS20, RNA in situ) PMID:30177526
- Trip6 (thyroid hormone receptor interactor 6): (TS19, RNA in situ) PMID:20436479
- Trp53inp1: (TS19, RNA in situ) PMID:20436479
- Trp73: (TS23, RNA in situ) PMID:21267068
- Trps1: (TS23, RNA in situ) PMID:21267068
- Tsc22d1: (TS19, RNA in situ) PMID:20436479
- Tsc22d4: (TS20, RNA in situ) PMID:15895388
- Tshz1: (TS23, RNA in situ) PMID:21267068
- Tspan7: (TS23, RNA in situ) PMID:21267068
- Tsr3: (TS19, RNA in situ) PMID:20436479
- Unc13c: (TS23, RNA in situ) PMID:21267068
- Unc5a: (TS23, RNA in situ) PMID:21267068
- Unc5d: (TS23, RNA in situ) PMID:21267068
- Uncx: (TS17, RNA in situ) PMID:9286595; (TS23, RNA in situ) PMID:21267068
- Vat1l: (TS23, RNA in situ) PMID:21267068
- Vav3: (TS23, RNA in situ) PMID:21267068
- Vax1 (ventral anterior homeobox 1): (TS19, RNA in situ) PMID:20436479
- Vim: (TS19, RNA in situ) PMID:20436479
- Vmn1r168: (TS23, RNA in situ) PMID:21267068
- Vmn1r177: (TS23, RNA in situ) PMID:21267068
- Vmn1r233: (TS23, RNA in situ) PMID:21267068
- Vstm2a: (TS23, RNA in situ) PMID:21267068
- Wasf3: (TS23, RNA in situ) PMID:21267068
- Washc5: (TS23, RNA in situ) PMID:21267068
- Wif1: (TS19, RNA in situ) PMID:20436479
- Wnt3a: (TS19, RNA in situ) PMID:20436479
- Wnt5b: (TS23, RNA in situ) PMID:21267068
- Wnt7a: (TS19, RNA in situ) PMID:20436479
- Wnt7b (WNT family member 7B): (TS23, RNA in situ) PMID:21267068; (TS19, RNA in situ) PMID:20436479
- Wnt9a: (TS19, RNA in situ) PMID:20436479
- Wscd2: (TS23, RNA in situ) PMID:21267068
- Xkr6: (TS23, RNA in situ) PMID:21267068
- Ypel2: (TS19, RNA in situ) PMID:20436479
- Ypel4: (TS19, RNA in situ) PMID:20436479
- Zbtb7c: (TS23, RNA in situ) PMID:21267068
- Zcchc12: (TS23, RNA in situ) PMID:21267068
- Zcchc18: (TS23, RNA in situ) PMID:21267068
- Zdbf2: (TS23, RNA in situ) PMID:21267068
- Zdhhc2 (zinc finger, DHHC domain containing 2): (TS23, RNA in situ) PMID:21267068
- Zdhhc24: (TS23, RNA in situ) PMID:21267068
- Zdhhc8: (TS23, RNA in situ) PMID:21267068
- Zfhx3 (zinc finger homeobox 3): (TS23, RNA in situ) PMID:21267068
- Zfp36l1: (TS23, RNA in situ) PMID:21267068
- Zfp36l3: (TS23, RNA in situ) PMID:21267068
- Zfp445: (TS19, RNA in situ) PMID:20436479
- Zfp462: (TS19, RNA in situ) PMID:20436479; (TS23, RNA in situ) PMID:21267068
- Zfp52: (TS23, RNA in situ) PMID:21267068
- Zfta: (TS19, RNA in situ) PMID:20436479
- Zgpat: (TS23, RNA in situ) PMID:21267068
- Zic1: (TS23, RNA in situ) PMID:21267068
- Zic2: (TS19, RNA in situ) PMID:20436479
- Zic3: (TS19, RNA in situ) PMID:20436479
- Zim1: (TS23, RNA in situ) PMID:21267068
- Zmat4: (TS23, RNA in situ) PMID:21267068
- Zswim6: (TS23, RNA in situ) PMID:21267068; (TS19, RNA in situ) PMID:20436479
